# TERF1 (telomeric repeat binding factor 1)

Organism: Homo sapiens
Source: ChEA3 tissue library, upper GI
Content: genes co-expressed with the factor in samples of this tissue

Co-expressed genes (300):
CLEC2L, RNFT2, TMEM116, TMA7, NPAS3, HSD17B14, KLHL14, PAQR9, AL353662.1, TMEM130, FFAR1, MEMO1P3, SGO1P2, MRGPRX1, SUMO1P1, CENPM, MRGPRX2, RP11-71H17.1, SNRPF, PGM5P2, SWSAP1, RPL5P27, RP11-255M6.1, ZBP1, RP11-240B13.2,
SOX17, RP11-446P9.1, KRT18P36, SMIM45, OR8B1P, NPM1P2, ATP6AP2, PDCL3P6, SUB1, SLFN12L, MTRFR, RPL12P1, RPS13, CHST6, ZNG1F, COL21A1, MRPL16, RPLP0P2, RPS25, RARRES2, RAB39A, GGH, RP1-190J20.2, RP11-12M9.3, MFAP2,
HMGB1P24, PCOLCE, RP11-94D20.1, ANKMY2, RP11-85G20.1, NOP56P3, ANKRD31, NOTCH2P1, CNKSR3, CTD-2206N4.4, KIR3DX1, MFAP4, RPS20, PTGER1, RPL26, RP11-158M2.6, CPQ, PLAG1, RP11-467J12.3, SLC4A1APP2, RP11-435F17.1, VPS36, CACNG2, SLA2, RPL17P33,
LGI3, PAIP1P1, LPAR6, NR2F2, UBA52, RAD51D, RAC1P4, HNRNPA3P9, RP11-326C3.16, POGZ, AC010150.1, ZSWIM5P2, RCN2, RPL7AP65, VN1R80P, ICE2, MTRNR2L12, C15orf40, RP11-566K19.8, NYAP1, CWC25, AC073065.3, NAP1L1, BTBD19, PLIN1,
AIP, AC073333.1, FOLH1B, CSMD3, SCD5, GAPDHP44, RPL11, HCAR1, NCKAP5, OR10AA1P, SSX2B, AC013470.6, BTF3, PPIAP6, ZNF493, EEA1, ZFP91-CNTF, SIRPB2, AC004938.5, RBMY2FP, RPS16, MAGI1, KCNJ14, RPL12P2, CCT6B,
FOXF1, RP11-452N17.1, COLEC12, NANOGNBP3, CFDP1, AC017081.1, AC017081.3, WDR54, RAB13, ZNF2, RP11-108B14.4, ZNF585B, IRAK1BP1, CACNG8, PRPF38B, PCDH18, RP11-231P20.2, ZNF677, NREP, ZNF660, HORMAD1, CEP41, MTCYBP3, IZUMO1, CTD-2006C1.13,
AMOT, NBPF13P, CELA2A, NPM1P13, SLC5A2, PCP2, RP5-1198O20.5, RPS27A, NENF, PARP4P2, VSTM4, SS18L2, AC011043.1, RP11-466H18.1, RP1-228P16.7, MCMDC2, RP11-578F21.1, F2RL2, MCF2L2, SCRT1, KRT40, INSYN2A, LTBP4, TMEM156, COMMD3,
RECK, YWHAQP5, NDUFB4P11, MAB21L3, RPS4XP18, TAAR3P, AUH, DSC1, RFC3, AP000281.1, PFDN5, SEC61B, GINM1, PATE2, PRKXP1, MYH1, GAD2, C2orf68, SLC35G5, COL9A1, TRIM73, RPL34, RP11-814E24.1, RPS29, ESCO2,
AC068533.7, SPARC, MMP23B, GGN, MORN1, XKR8, ZNF175, S100PBP, CEP57L1, FOXP2, ZNF721, RPS12, TBX4, ZNF788P, OR7E94P, ASPA, RP11-1281K21.10, DOCK8-AS1, RPSAP15, LA16C-431H6.6, ZC3H8, DNAAF9, ZC3H13, GABRA2, SLC6A17,
REL, CTD-2063L20.1, CRYBB2P1, RPL30P11, RP11-677N16.1, MROH7, COL5A1, BAZ2B, BBS12, TVP23A, VRK3, RP1-179P9.3, CA5A, RP11-12A20.7, FASLG, NHS, AC073072.1, LIX1L, ADGRE2, SLC5A12, ADAMTSL1, NUPR1, C1QTNF3, CTCFL, RPL28,
FMNL3, GLIPR2, GLP1R, FAM110D, RPS6KA5, DDT, SERF2, RUNX1T1, PPIAL4G, REXO1L1P, XAF1, NELL1, AC079753.4, FBXO43, USP26, MATN2, GPBP1, PSMG1, DAPK2, SPATA6L, KDSR, PDLIM3, RPS7P6, PARP16, CIMAP3,
METTL14, MTND4P30, IMMP1L, CYB5R5, PTPRD, MRPS18C, NUDT9, COX16, EBAG9, EIF5B, RPS15A, SLC1A6, RPL35, HHIP, MN1, MZT2A, FLRT2, NFXL1, EBLN2, FAM120C, RP11-57C13.5, NUDT17, PLEKHD1, NEXN, SNX22
